Phenotype: abnormal epidermal cell
Species: Xenopus laevis
Database: Xenbase phenotype annotations
Description: Abnormality of epidermal cell.
Identifier: XPO:0100714
Synonyms: abnormality of epidermal cell

Genes whose perturbation gives this phenotype (2):
- pard6b.S (par-6 family cell polarity regulator beta S homeolog): morpholino injection PMID:24204686
- pard6b.L (par-6 family cell polarity regulator beta L homeolog): morpholino injection PMID:24204686
